Disease: osteopathia striata with cranial sclerosis
Species: Danio rerio
Database: Alliance of Genome Resources disease annotations
Description: An osteosclerosis characterized by longitudinal striations of the metaphyses of the long bones, sclerosis of the craniofacial bones, macrocephaly, cleft palate and hearing loss in females and fetal or neonatal lethality in males that has material basis in mutation in the AMER1 gene on chromosome Xq11.
Identifier: DOID:0060886
Synonyms: AMER1-RELATED CONDITION; AMER1-RELATED DISORDERS; hyperostosis generalisata with striations; OSCS; osteopathia striata cranial sclerosis; Robinow-Unger syndrome
Parent terms: is a osteosclerosis
Evidence codes: IEA electronic annotation

Associated genes (1):
- amer1 (APC membrane recruitment protein 1): implicated via orthology, IEA based on AMER1 (Hsa), Amer1 (Mmu)
